GO term: cell population proliferation
Species: Drosophila melanogaster
Database: Gene Ontology annotations
Description: The multiplication or reproduction of cells, resulting in the expansion of a cell population.
Identifier: GO:0008283
Parent terms: is a cellular process
Child terms with annotated genes: glial cell proliferation (3); hemocyte proliferation (6); cell proliferation involved in compound eye morphogenesis (2); germ cell proliferation (3); germ-line cyst formation (34); epithelial cell proliferation (11); myoblast proliferation (3); neural precursor cell proliferation (59); stem cell proliferation (9); cell proliferation involved in imaginal disc-derived wing morphogenesis (1)
Aspect: biological process
Evidence codes: IDA direct assay; IEA electronic annotation; IMP mutant phenotype; ISS sequence or structural similarity

Genes annotated directly (7):
- CG7044 (uncharacterized protein): involved in, IEA
- CG9123 (uncharacterized protein): involved in, ISS
- Fer1HCH (Ferritin 1 heavy chain homologue): involved in, IDA PMID:20628369
- Nedd8 (Nedd8 ubiquitin like modifier): involved in, IMP (occurs in imaginal disc cell) PMID:12231629
- Roc1a (Regulator of cullins 1a): involved in, IMP PMID:12062088
- Roc1b (Regulator of cullins 1b): involved in, ISS PMID:12062088
- yki (yorkie): involved in, IMP PMID:16096061

Further genes annotated to more specific terms (124):
loco pgc wcd brat flfl cno lbe Apc2 Fmr1 l(1)sc CycE mxc Sox21a tub Arl2 CSN1b lbl bam pins ric8a aPKC Rac1 l(3)mbt AGO1 Rho1
pasha Cdc42 clu egr pon svp otu Kah Inx2 Lkb1 Zif CSN3 l(2)k09022 jar Ankle2 nord Apc Cep135 Tbcd sav msps Sgt1 snama l(2)gl pll
drosha Ser scrib sd Pfdn2 hpo Dhc64C brm CSN5 mei-P26 CG43324 pnt Reepl1 wake eas Myt1 ana2 scrt CycB Pvf2 CG12605 numb CSN7 cnn hts
mud ase p53 Cbl tll ac N wts Mcm3 wor par-6 slmb tws NHP2 alien RNaseZ rho Egfr mts Pdcd4 Ggamma1 Iml1 esg insc pros
wg baz Dcr-1 nsl1 enc Lis-1 CycA Smn Phf7 Ras85D Galphai cuff enok Rbp9 spi sna Sxl mira S mgr alpha-Spec mTor Gbeta13F Cdk1
